positive regulation of toll-like receptor 2 signaling pathway
Gallus gallus, Gene Ontology annotations

Any process that activates or increases the frequency, rate, or extent of toll-like receptor 2 signaling pathway.

Identifier: GO:0034137
Synonyms: positive regulation of TLR2 signaling pathway; positive regulation of toll-like receptor 2 signalling pathway
Parent terms: is a regulation of toll-like receptor 2 signaling pathway; is a positive regulation of pattern recognition receptor signaling pathway
Regulates: positively regulates toll-like receptor 2 signaling pathway
Aspect: biological process
Evidence codes: IEA electronic annotation

Genes annotated directly (3):
- TIRAP (TIR domain containing adaptor protein): involved in, IEA
- MFHAS1 (malignant fibrous histiocytoma amplified sequence 1): involved in, IEA
- CYBA (cytochrome b-245 alpha chain): involved in, IEA
